# REST_A549_hg19_1 (part 1 of 3)

Organism: Homo sapiens
Source: Harmonizome dataset ENCODE Transcription Factor Binding Site Profiles
Set type: transcription factor binding site profile
Association: gene-transcription factor binding site profile associations by binding of transcription factor near transcription start site of gene in cell line
Measurement: transcription factor DNA-binding by ChIP-seq

Genes (7880):
CTR9, ERLIN1, NUDT4B, CDPF1, RIPOR3, EARS2, SNX33, RRN3, TOB1, GET4, TNFRSF10A-DT, WDR83OS, NQO1, ACYP2, BAZ2A, HSP90AB1, SARS2, SUPV3L1, DDX59, PRKAR1B, MRPL1, SLC7A10, P2RX5-TAX1BP3, CLK2, C11ORF48,
MRPS31, MYO19, MNX1, DLG2, AAK1, PPP1R12B, ANKRD10, PLK2, MTMR10, CRPPA, ABHD14A-ACY1, CLASP2, BMS1, SDCCAG8, NTAQ1, KIF1C, THG1L, SCARNA13, C6orf62, TLCD3B, SPC25, LRR1, CLASRP, WDPCP, LACTB2,
COL7A1, S100A10, ZNF121, C2orf69, CLPTM1, MYO9B, SNUPN, GLRA2, LSM7, TMEM183BP, RGS9BP, LOC150776, RPH3AL, MEX3B, PIGW, EID1, EIF2D, RRP15, POP1, PDSS2, DDX39B, TIPARP, GMFB, DCAF12, MMAA,
RAD50, EIF5B, TRIB3, PPP1R12A, AP2A1, ANKRD18A, ANXA11, PRPF18, NEUROD4, RAB1A, DERL1, MIR4470, SMIM14, IRF2BP2, LIMD1, SQOR, IPMK, SAYSD1, BLTP3B, ZNF286A, MYBL1, CHCHD2, AGTRAP, COXFA4L2, DIAPH3,
FOXE1, OAZ3, POLE4, FANCI, MIR4638, RBM14, SEC61B, TMEM121B, RPL26L1, ABCF2, H3C2, NF1, H2BC15, PTBP1, RPP38, CCDC92, CDC5L, PTCD3, CRYZ, ZNF623, BCL2L13, ABHD10, GCFC2, PRUNE1, C1GALT1,
TMEM127, C11orf68, ATP6V0A2, ATP6AP1, POLR3C, NDUFAB1, MRPL44, GGCT, FKBP1A, SMARCD1, TRAPPC14, GGNBP2, PENK, NEURL4, STK32B, PDS5A, COG7, SOD2, FEM1C, GPD2, AEN, DENND10, COQ10B, INO80C, FIMP1,
CBLB, TNFSF15, CCDC88A, AVPI1, OSGEP, JPT2, PSMB1, PLEKHJ1, HES1, ZBTB1, ARMCX5-GPRASP2, HOXC6, LINC00115, THBD, LPXN, JKAMP, SEZ6L, LOC100287015, SMG5, CMC1, LMF2, RAP1B, EMP3, RNASEK-C17orf49, LINC01547,
VTRNA2-1, GALNT4, GOLGA5, RPS3, ZBED8, OST4, ABCB8, TLN1, ARMC8, TRAPPC6A, WDR87, UBTF, TEP1, FUZ, RGS17, RPS27, BAG4, HMG20A, ABCC2, ANKRD33B, MED31, DNAAF3, UNC80, ZNF784, GDAP1L1,
SNRNP25, RMI1, FAM86C1P, HPS6, TGFB1, STRN3, HEATR5A, MIR4492, ARL4C, PLEKHH3, SRRM1, DDX47, SCN1A, AVEN, BRIX1, SNORD42A, INSM2, MGST1, VMA22, UVRAG, GRN, ZSWIM3, PRR7, ZNF182, MED24,
RAB34, SLC43A2, PGBD2, HDHD2, LOC644961, TSC1, TBPL1, GPS2, BCL6B, ACP2, PYY2, MIR23A, CPNE7, APOA1, GGA2, CD151, CNNM2, NDUFA3, LINC03040, ZNF764, ERCC1, DDX1, ZFYVE21, POFUT4, CAMKK2,
HOXB7, MPHOSPH10, IRF7, GPR108, GABRE, LIMS1, ACTN4, HNRNPA0, DHX15, RMRP, KIF18A, AP1G1, FKBP2, CLIC3, PAPPA, ENKUR, ISL2, POLR2D, TMOD3, CCNDBP1, ANKS1A, WDR38, STRN4, MAPK3, CHST11,
RBM12, CLDND2, HS3ST2, RMND1, SOCS5, FKBP9, SNORD35A, SHLD2, C2orf76, TMEM198B, DUSP5, COL6A4P1, SYT5, DNMT3A, HAS3, PDCD11, MAGT1, UQCC5, LINC00235, PTOV1, HSPA5, TUBGCP5, CEMIP2, MCIDAS, TARS2,
PSMB2, USP35, GTSE1-DT, ZFP36L1, MATR3, FOSL1, IREB2, MIR4323, METTL14, ADAT2, P2RY2, BARX1, MEGF8, TTC7A, ENTPD5, ORC1, TOMM5, SLC52A2, MIR4678, QTMAN, TTC23L, HIBADH, NR0B1, PIP4K2C, ZDHHC18,
NKTR, BOLA3-DT, GHDC, FUT2BP, MIR4734, MIR1282, EIF4EBP1, TMEM151B, EID2B, RHBDD2, PLAUR, MORF4L2, NFKBIA, M6PR, DPY19L3, TMED3, TSSC4, CLDN1, BCL9L, MIA3, GALNT2, RNF44, RUVBL1, MOB4, SNORA9,
ARRDC3, FBXO17, OGFOD3, UGDH, HEMK2, FARP2, UFC1, CALR, DCAF15, ZNF227, WDR13, ADRA1D, VPS26B, VBP1, PRSS27, GALT, MIR191, SKIC8, ADSS1, SLCO3A1, VCF1, CASP7, CWC27, MIR4727, TMPO,
ELAC2, CREBRF, IL11, MAPRE3, ABCA5, RFC2, KCNC2, RPL23, C8G, ASH2L, TSPAN4, TMEM129, OAT, SESN2, NIFK, ATP6V0E2, SOX18, FLJ42351, ABCE1, HELQ, TUT4, SLC35C1, ZNF7, KLHL28, ISG20,
SLC75A1, LOC344967, SIGMAR1, PUM1, NELFB, EIF4E, HYCC2, FBXO42, COQ2, PRUNE2, PPME1, GABRA1, NKAP, ISCA2, RNFT1, SRP19, MIR1539, FANCG, CBFA2T2, ZFP37, TUBB3, FAM114A2, H2BC4, ZNF696, HSPE1-MOB4,
CHKB, TCF3, UPF2, USP11, TP53RK, EMC1, DDX39A, PSMB4, CAND1, MRPL21, AHNAK, SMU1, KCNS2, CCDC106, PET117, RSPH6A, NDUFA10, ZFTRAF1, ETFB, DBP, SNORD1C, MSL2, PRC1, AP3B1, MANF,
SKIDA1, DDX31, MIR99B, TMEM145, MAML3, RALA, BMF, MAML1, MZF1, ZDHHC17, SGPL1, MSRB3, U2AF2, CAPNS1, PTK2B, FIZ1, ISOC2, RNF146, ACOT9, NXF1, PYGL, NDEL1, DUS2, ERC1, POLG,
GPHRA, SNORA17B, NCEH1, MIR2277, KCNMA1, BMS1P4, CDC42, ISCU, PLEKHO2, TAF11, MRPL23, ERMP1, SNORD22, GM2A, CIRBP, ALG5, PIGT, KGD4, MIR27A, MIR639, UTP23, MIR3655, PPP1R15A, DCAF11, ZNF30,
REEP5, TOMM22, ESPL1, LLPH, PFDN5, HNRNPUL2-BSCL2, RPL5, RAPGEF6, RAD51C, INPP5K, LRFN4, PARD3B, TIMM9, NDUFB7, CERS5, PLCB3, STRN, FTX, CSRP2, UBE2K, GLE1, MYORG, SUPT5H, SLC35B1, ZNF800,
SLC25A32, KIN, HRH3, ZNF691, ZDHHC7, GABPB2, NARS2, GTPBP4, DDX3X, ZNF675, TMEM95, RPL37A, COX7C, EDRF1, INTS12, TIPIN, SEPTIN7, ZCCHC3, TXNDC11, CHCT1, PSMB5, FBXO21, VWC2L, FAN1, RAMAC,
SHARPIN, NCOR1, SNAPC3, DHFR2, TBCK, ALDH3A2, SNORD12B, ATP5MG, SNHG8, TRIM11, PDE1B, ZNF287, FSCN1, DNAJB9, TPT1, PGBD4, POLE2, HSD17B11, SLC35B4, FAR1, CFDP1, RSBN1, TSLIG3B, COPS3, MRPL43,
SPIN1, NUP188, JUNB, POP5, MRPL49, EDEM2, COPG1, GGCX, LRP12, SAP30, SNORA78, MOSMO, ZNF70, SUB1, PCCB, CST6, ARRDC1, KRABD5, CACNA2D1, CDH22, ALG8, PPP1R14A, CACUL1, NDUFS7, COX6A1,
TOB2, CDC42SE1, PAFAH1B2, GPR180, NAV1, TMEM196, ZNF791, MIR184, LRP5, SPTAN1, PCMT1, COQ8B, PLAGL2, NDUFAF8, CSRNP1, TIMP2, SLC39A10, MIR4505, PHB1, ZNF567, GABBR2, SLC22A5, H2AC17, TACO1, SPMIP4,
CEP68, MCM8, OVCA2, SLC25A39, CACYBP, SYNM, PCDHAC1, DHX8, NUP133, BDNF, RNF167, SLC9A8, MIR3074, SPAG7, WDR37, TMEM248, COA1, SCAND3, ZNF77, ITPR1, RNF181, AMN1, TM2D2, HDAC3, PRMT2,
CARS1, CSRNP2, BZW1, NCAPD2, REEP6, PBRM1, RDH14, MISO1, TMCO6, RPL7A, CDK17, COPE, PPP1R9B, GTPBP10, SNORD36B, FBXW5, SSH1, PHPT1, ATG10, ABCA15P, ANKRD11, BCLAF1, TXNRD1, STUB1, PABPN1,
NDUFB11, HCFC1R1, STRADA, ZNF496, FBXW11, DDX28, DPYSL4, OGFOD1, ARMCX5, EIF1, MIR24-2, PPP1R2, GGPS1, TP53I11, ASIC1, MST1P2, WHAMM, FOXA2, RBCK1, SAP30L, KATNB1, RPL41, MFSD1, CRBN, ANKRD27,
HACL1, ANKRD9, PHF21A, LTAP1, MIR33B, MRPL39, YJU2, SELENOT, VDAC3, ALG2, INCA1, AIDA, GSE1, LOXL2, RNPEPL1, MESP2, ZFAND1, BCL2L1, ZNF391, H2BC10, KARS1, WDR5, CHORDC1, MIR4488, ZNF574,
POLM, MCM4, VPS33A, ANAPC5, HS1BP3, METTL1, NUF2, MYC, PLEKHF1, GLIS3, FSTL5, MIR3650, DHFR, CCDC77, PRRC2C, STIL, TM9SF1, TRIM41, SERINC5, SUMO1, KTI12, OSMR, CD24, ACBD6, NAA38,
MIR3960, SNORA48, ZNF438, SUGT1P1, ESRRA, ODR4, DET1, SLC41A1, RPL39, HPCA, ZNF689, FLYWCH1, THOP1, H2AC13, SETD1A, CREB3L2, CTDSPL, JMJD6, APTX, SEM1, LINC00273, DSTN, HOMEZ, SCARB1, MIR4757,
TPST1, H2BC13, ZNF43, SNHG5, HPS1, FBXO5, MPP3, RPN2, DPAGT1, ILF3, NAB2, PRKAR1A, SLC12A4, ZNF146, IGF1R, SLF1, MRFAP1, DOCK1, THAP6, BRK1, ZNF526, PWP1, ATXN7L2, EXOSC2, MIR3188,
SNORD54, FLOT2, PAAF1, CALM3, RPL17, CXorf58, BTAF1, GPI, LRCH4, UBA52, MEN1, MICAL2, TM7SF2, ECI1, SRSF6, ADAMTS10, MRPL27, SBNO2, PIGC, PRPF40A, PPT1, EEIG1, ARFIP2, HAUS5, RPL21,
CREM, CFAP52, KCTD10, RNGTT, LAMP1, NR2F6, CCN2, UBE3B, SLC25A22, ARPC2, ARL14EP, SMARCE1, OR1E1, LGR4, ZFYVE26, INA, ZC3H4, RIN1, SETD9, MIX23, ASPM, SEC23IP, SUV39H2, LRRC59, FLII,
ZCCHC4, COQ3, TRPM7, LIN37, TNFAIP1, WASL, MAPK1IP1L, RIPK2, COL5A3, RGL2, PPP3R1, EOLA2, TAF10, LEKR1, NSUN5, ZNF449, LINC00473, ZFAND3, ITPRID2, YWHAZ, NUDT4, SHLD1, CNNM3, KIAA2013, SNORD50B,
TERF2IP, ANGEL1, OSBPL10, CSNK1A1, ZKSCAN5, MAD1L1, TOP1, CENPV, CCT4, PHIP, LRRC8A, CCDC6, TYK2, FJX1, EEFSEC, CTSL, CYP4F29P, HELZ, ERG28, SNORD34, PRMT3, MIR4523, NUP85, TMEM126A, MYG1,
MED29, MANBAL, BIRC6, CEBPA, GSTZ1, SLC38A1, ZC2HC1A, DELE1, NPPB, GGA3, PSMD9, LOC100132356, ATPSCKMT, RBM10, DPM1, MRPS26, RPS7, ACADM, NSRP1, ZNF276, SLC1A5, CHGA, KCNH3, BORCS8, RHOQ,
SUMF1, LOC100289361, EXOSC6, SBF2, TASOR2, IPO9, MIRLET7I, TP53, CA5BP1, GAS5, ZNF497, RAB10, CUX1, C1orf56, MRPS30, ACCS, CDK8, RPL36, RNPC3, ZBTB10, ZNF280C, ENTR1, SGO2, NRBF2, EIF2B3,
DHX9, LUC7L2, GALK2, HSPB6, ZNF205, RANGRF, ITGB1, SRP72, MIR1204, FGL1, HIP1, WNT7B, ESF1, SNHG4, NEBL, TUFT1, MTIF3, C5, SNORA71E, CNOT12, SCARNA2, LDHA, GNB2, DNAAF19, ATM,
ZFYVE16, NEK4, METTL21A, SLC25A14, BKGD, DDRGK1, APEH, MOSPD1, CSPP1, C11orf71, NSL1, ZBED8L, ELP4, METAP2, RPL7L1, THEM4, USO1, EFNA4, REST, RPS10, CCN1, ELL, MAFG, PDCD6, NAA80,
ZNF2, MRPS24, BAX, TRPC7, LOC646903, AGFG2, ACAD11, PNPLA8, RAB11A, PDE2A, MRPL11, CCNT1, ATG12, TK1, RWDD3, IFFO2, MPG, PPP2R5A, FERMT1, GCC1, LOC727710, UTP11, CHRNA5, FASTK, EPM2AIP1,
LOC100129361, ATF6, XAB2, ETV6, H2BC5, CDC20, PDIA4, TOLLIP, XRCC3, RPL22, PLD6, GAS2L3, ZSCAN25, B4GALT4, DARS1, LIAT1, HUWE1, PRRG2, RNF217-AS1, TXN, ATG7, SNORA16A, CRH, ATXN3, RPS6KA4,
LINC00482, YTHDC2, PSMD14, DALRD3, GSTP1, PPP2R2A, MPI, EMC10, ENSA, KCNB1, KCNQ1OT1, TTC17, RPS26, SPOPL, SFXN3, EP400, ITPKC, MCM3, DTX4, SF3B1, RRN3P1, GLRX2, SLC25A10, BEX2, NUAK2,
ZDHHC6, HNRNPA2B1, HEATR1, EGR1, EHBP1L1, PCYOX1, EIF4A2, LYRM1, GNAO1-AS1, TRAPPC6B, SYT1, MCM7, TMEM11, WDR81, HM13, NNMT, SLC33A2, C1RL, EFNA1, S100A4, TMEM141, MYD88, TUBGCP2, GCLM, CDK1,
STYXL1, TXNL4B, PGAP1, RUNDC1, TUBB4B, VPS33B, LAMP5, BANF1, SLC35F5, SLC25A21, ZNF213, CHMP1A, ARHGEF17, SNX8, CHURC1-FNTB, WASHC2C, POLG2, RPL18A, MAPK8IP3, NRCAM, ZNF584, MEST, CEP131, ELAVL1, CLIP4,
GIPR, SNORA61, QSER1, RPH3A, GNAI3, TMEM230, RDX, GSTK1, CPNE1, TRIM9, SNF8, VIM, TMEM263, PHKG2, ANKS3, TBC1D15, NFKBIB, BTD, EIF2AK2, CLU, ZNF575, PSMA5, MLEC, BBS1, ATP7B,
BLOC1S1-RDH5, MIR3189, RPL13A, LRRC8B, TEDC1, ATL2, PNKD, CNPY2, RPL13, NLN, BROX, FN1, AKR1C2, C15orf61, MTARC2, SUPT3H, C9orf78, CABP1, DPP3, TARBP1, RBM48, STK40, ALKBH6, SELENOI, H3C10,
SUPT6H, PPP2CA, PGRMC2, RBKS, RAI14, ELK3, HSP90B1, HARS1, CDC50A, RCE1, RCCD1, SGF29, BLVRB, CLSPN, CCS, FBXL20, SMG8, CACNG3, SNHG6, ILF2, TIAL1, NDUFB4, SLC3A2, HIGD2B, BICD1,
TBX6, SAR1B, SMO, SLC67A1-AS, LOC100288069, PHACTR4, PTPN6, PARL, UBC, GNG4, IFT52, ZNF664, SINHCAF, MIR1292, NCBP1, BSCL2, PCSK4, PLOD3, NKIRAS1, CTCF, ANAPC2, KLF16, CDC42BPB, EIF3D, UFSP2,
MIR3913-2, NUP98, MALSU1, SPEF1, RBBP6, C9orf43, L3HYPDH, ZNF503-AS2, PDLIM7, CCNI, POLR1H, TRMT61B, PPP4R3A, TAF4B, YWHAE, ERVK13-1, HNRNPR, OXLD1, R3HCC1L, RETREG3, LATS1, ERLEC1, SECISBP2, CYP26B1, ZNF319,
CAB39L, TENT4B, FAM120C, AP4M1, MIR3178, DHX29, ATF5, HCFC2, WDFY1, C21orf58, SLU7, C5orf34, MAK16, RPS27L, RPP25, MED21, DNAJC22, NABP2, DDX55, YIPF2, ZSWIM1, MTX2, LRRC24, MNT, APOM,
EXOC8, PIM2, PIGM, COTL1, TSKU, SF3B5, BAZ1B, TOR1A, RNU6ATAC, ESRP2, TMEM17, UBR3, NDUFAF5, TMEM209, PNPLA6, MRPL55, H4C8, TMEM18, ANP32A, SLC36A1, NOP58, ASB3, ZNF614, RBM23, TRAPPC12,
ZHX1, FYRD1, ADISSP, GNL3, GLRX3, NSUN3, BASP1-AS1, UBXN2A, RER1, PIEZO1, WDR20, TACC3, BLOC1S2, STK11IP, SERF2-C15ORF63, HNRNPC, GJD2, TCF7L2, ALAD, KLF10, SLC26A4, KNL1, MB21D2, RBM18, ZNF544,
TEKTIP1, IPO7, CTNNA2, CALCOCO2, USP8, FIRRM, FRS2, TDRD3, ZNF507, AFG3L1P, DNAJB14, DCAF7, ZDHHC12, FNBP4, TMEM267, GSTO1, PRRT2, ME3, MND1, C15orf40, PNISR, PPP1R3D, HTR7P1, TERF2, MIR4519,
PSCA, CD320, GPX1, OSTF1, NME6, GMPPA, NDUFB10, MRPL30, SRRM2, COX6B2, FARSA, CCDC51, LIMA1, RUVBL2, EZH1, TMT1B, MLLT11, ARMC1, AATF, ST6GAL2, KDM1A, TMEM168, TXLNG, MIR935, PRPF4,
SCN3B, PSMB10, NOP56, RAD51D, ZNF771, RPS6KC1, CACNG2, POU4F3, GLG1, TBP, SNORD35B, RALY, LOC100270746, AHSA2P, ZNF317, RAP1GDS1, PDCL3, DHX38, SYS1-DBNDD2, HMGCL, STRA13, PSMB7, DMTF1, LINC00471, SNHG1,
SS18, MAPK7, FAM174C, CREG2, ANAPC13, WTIP, WRN, LSM10, SRSF9, RHBDF1, H1-10, TFB1M, SLC25A13, MTCL3, INTS14, SKIL, PROCA1, KCTD21, HYAL3, LMTK2, RPGR, ZNF777, MESD, NAGLU, BCL7C,
KIFC3, ZNF160, RALBP1, RPS8, BDKRB2, CALB1, PWWP2A, POLRMT, MTR, TMEM259, ICE1, ANKRD28, MED1, ERCC6L2, USP22, MSTO1, UBE2D3, SSTR5, DUSP7, LMCD1, CHPF2, OFD1, KPNB1, STAT6, HOXC9,
SAMM50, DPH7, HMOX2, AP3M1, GDPGP1, GPKOW, AP1AR, SLC35A4, CPEB4, CA10, TNRC6A, ZBED11, NAT8B, RPIA, ZBED5, SOCS3, POC1B-GALNT4, TMEM131, SLC25A35, STRIP2, RBBP5, RGL1, PASK, PPP4C, MAN2A2,
GLMN, RRN3P3, HNF1B, RTN4, C1orf216, SLC35G6, WARS1, CCDC12, GPHRB, VRK3, HCFC1, SMARCC1, AMIGO2, DLG4, GCLC, PCYT1A, HCN2, BPNT2, RPL7, KCTD3, USP48, PTBP3, TNNI3, BBX, CCDC97,
CCDC138, NCKAP5L, RHPN2, UBOX5, ZC3H18, DISP1, FRG1, RPS13, ZBTB26, VASN, ARL16, PARP2, RIC8B, SNORD58C, PRADC1, EIF3K, ZNF564, VSTM2A, SNORD88C, USP40, SCYL2, RBM19, SHTN1, ZSCAN22, LOC100289495,
C11orf24, SETD3, PYCR2, LOC100505549, ISOC1, NIT1, DIRAS1, CCNC, TULP3, SLTM, ZNF189, ABCA3, ODF2, SGSM2, ZSWIM5, CRYBA2, RAB2A, ZBTB48, ZNF655, MTCP1, TSR2, TRIB1, SIPA1L3, ADCYAP1, MYSM1,
NFKB1, RPL26, SLC33A1, MSC, PPP1CC, REX1BD, ARID3B, DENND2B, CMTM3, AOPEP, BBLN, MBLAC2, DICER1, ISG20L2, APOBEC3C, PNPO, ZGPAT, FER, SNORD27, TDRKH, WDR36, HPD, SLC16A3, MIS18BP1, IRF2,
VTRNA1-2, GNL2, CLCC1, UBALD1, RCC1L, FCHSD2, NFYB, CCDC71L, POLR1A, RAB1B, CA11, CEMP1, PLBD2, NRXN1, LMTK3, SLC12A2, CFAP184, GTF2H5, MTHFD2L, DSE, LIN7C, LSM14A, RPA2, ADA, CEP250,
LAMTOR2, LOC283335, RIC8A, DDX23, NOSIP, TXNDC9, ZNF837, H2AZ2, PPP1R3C, AKAP9, ZNF335, ZNF664-RFLNA, TLE3, TCP11L2, HOXC5, UXT, RIOK2, KLF5, RAB18, FANCC, RNASEH1, ZNF408, CHCHD4, GPN3, BNIP3,
URGCP, ARMH3, TMEM102, INTS8, TFPI2, BCAS3, NBPF1, TCTN3, TPR, ZNF670, GALNT13, ETHE1, LRRC47, APLP1, VPS9D1, FIBP, TCEAL9, GUSB, TMX4, RPL15, DHX35, PEX12, CIMIP6, CCDC121, RSPH3,
CAGE1, MAGEF1, MRPL22, RABIF, COPB1, DDX42, THBS1, CDS2, MIR4258, MRPL9, GPCPD1, CLVS1, FAM53C, CUTA, NDUFB1, SLIRP, GTF2H2C, ZNF219, MIR17, MIR4733, SRXN1, SPRED3, TVP23C, COPS8, SRP68,
CEP15, CHTF18, RPS6KB1, TSLIG3A, CIART, ZC3H7A, BDP1, INTS9, CALM2, TTC9C, ANKRD1, TAF15, NUDT2, MT1IP, CNPPD1, PHC3, SNORD60, EIF4EBP2, MIR3648-1, GATC, CD63, NFS1, IPO11, ITPR2, TRMT6,
SPPL3, TBC1D13, YAE1, BTBD19, LYNX1, DCBLD2, SEC11A, SLMAP, CPNE4, TMEM219, UBN2, PTPA, ARPP19, ARHGAP27, MRPL12, TMEM184A, SYAP1, CYP2S1, EMC9, MINPP1, ADI1, PET100, CEACAM5, MAPT, INO80E,
NUP88, GCNT3, SRP14, MORN2, CTSA, FOSB, MAN2C1, HERC4, FKBP1A-SDCBP2, CAMTA2, NRDE2, MIR3191, RGS2, PSMD1, NPEPPS, HINFP, PCLAF, POLR1C, CGAS, AKAIN1, TCP1, EXOC3, LINC02908, SAP30BP, AKIRIN2,
CHD4, MAFG-AS1, NPAS4, KBTBD4, EMC2, YRDC, CLIP2, GRPEL1, UBXN7, LOC100507053, SYNCRIP, FAM24A, LEMD3, RPAP1, METTL26, ZFAND2A, POGLUT1, ZNF552, OGDH, MADD, THAP12, MINK1, C8orf44-SGK3, GALNT10, MKRN2,
IDH1, CFAP210, ABCB6, LOC440700, BPGM, LRPPRC, HYKK, NDUFA12, C19orf48P, RC3H2, CCDC66, MYL6, KIF15, DCP1A, L1CAM, STT3B, POLH, XPO1, RPL10A, XKR4, ARMC5, MEIOB, E2F6, KMT5C, LOC145783,
SLC7A6OS, SLC5A6, ATP5MC1, LMNB1, METTL15, WASH2P, SSR3, USP34, PPIG, ZNF557, PRRT1, SEC22C, GUCY1A2, SFPQ, POLR2C, DYNLRB2, RBBP9, FBXO11, RPL8, DPH1, LINC01465, FNDC3A, UBE2A, LEO1, NUP54,
USP15, AIP, WDR54, CTC1, SUFU, PCSK2, NR4A1, GALNT9, CCDC80, HGS, CLN5, RUNDC3A, HDDC3, TMEM216, WDR70, PTPN2, TMEM131L, SNORD105, THUMPD3, TKFC, CIB1, CEP112, BLTP2, API5, FDFT1,
NEIL3, ZNF280D, ANKRD18B, STAMBPL1, MAP7D1, MICOS10, CD109, GOLGA8B, ANKRD40, SLC35H1, CRYM, RRM2, MRPL45P2, HSPA14, PTPN4, PCSK1N, ZNF414, MIR150, CCDC61, UBLCP1, C19orf73, ENC1, POLR2B, LIPT1, FSD1L,
ENOX1, UBXN1, PRPF31, HMGB2, NDUFA1, DNAJC27-AS1, GATD3, SP3, ARHGAP1, PACSIN2, NTN4, FUT8, DPY30, CIZ1, PEX19, INO80B-WBP1, NAA25, TMBIM6, XPO4, PA2G4, CD44, SFT2D1, SMARCAD1, TAF9B, NUDT15,
VGF, MGAT2, SACK1G, MIR4482, GOLM1, PTEN, NALF2, MIR636, WDR41, AGPAT5, ALDOA, CRTC2, RRP1B, IDS, GARS1, ERO1B, MRPL36, APPL1, WDR7, LOC643770, TMED5, ZBTB43, SIX6, SLC37A4, CAV2,
RNF222, CDK2AP1, METTL2B, SNORD101, VSX1, MCM3AP, OSGIN1, ATP6V1D, MGAT1, WDR73, CIMAP1B, HES4, ZNF503-AS1, KYAT1, EAF2, RBM45, CEP83, NSUN2, SRFBP1, P4HB, PABPC4, FPGS, MLX, INTS11, ARRDC1-AS1,
SLC19A2, DCTPP1, VDAC1, MTG1, TMEM128, G6PD, ZNF579, KAT2A, PPM1D, SBDS, LETM1, NEIL2, ATP5MC2, ERI1, ABHD17B, ACTL6B, CACNG6, TIPE1, TRIM16, SNHG20, NCOA3, THSD1P1, APOLD1, VPS37A, TARBP2,
NICOL1, PSKH1, SNX15, IMMP1L, C5orf24, MRPS33, B3GNT1, SPAG8, AREL1, PPP3CA-DT, SEC14L5, ZNF260, CNTNAP5, LYAR, RAB41, ZNF174, KIAA1191, SLC39A1, CTPS1, H2AC6, PIGB, CFAP119, LIPT2, DZANK1, ABRAXAS2,
PKN2, MIR200C, TNR, LRRC58, ZNF461, PREB, GLT8D1, UNG, SARAF, GPR78, ASXL1, AFG1L, MUC1, PPAN-P2RY11, ESR2, CORO6, SACM1L, NMNAT1, OLA1, FAF2, ACVR1, ETV2, CTU1, NDUFB3, ETS2,
CTNS, LOC644656, PPAT, SOCS6, MED12, CRCP, NIPBL, FAM161B, NENF, RPL36A, SKIC3, EIF3B, ZFP91-CNTF, MTCH2, H2AJ, LOC100506469, R3HDM1, ELOVL1, MTA2, PRR11, GGN, HMGA2, USB1, ZNF207, ETV4,
TLCD4-RWDD3, PRPF6, SNORD76, CHMP6, RABAC1, LOC283731, DAGLB, TNPO2, MIR933, IL6ST, PLEKHM3, MIR212, HINT1, CSTF2, PPP2R1A, ZNF235, KIF20B, RAB11FIP2, TEN1, RPL9, PTGES3, PMS1, PLK4, MPHOSPH6, PPP2R3C,
IKZF5, WDFY2, DHDDS, ITGB3BP, RAB3C, KCTD15, XPOT, RGS5, ACTR8, NDFIP1, SRSF5, YARS1, NME2, KRTCAP2, VPS37C, SLC8A2, PTRH2, CDC26, YTHDF3, MTUS1, SPRYD3, SNORD42B, UNC93B1, BICD2, ZBTB25,
DDX25, PLD2, B4GALNT1, C8orf58, EMC7, DBR1, DDIAS, GAA, UBASH3B, GLA, LIG3, KATNIP, CREBL2, CD55, MRPS5, TBK1, GTF3C4, GTF2I, TMEM256-PLSCR3, RAB30, NR2C1, ZNF252P, ZNF512, AGBL3, MIR3190,
COL5A2, KDM4C, INTS6, SNORD45C, PIGS, TRIM52, MIR4469, ERP29, KIAA1958, TMEM65, ACTR6, CLCF1, COMMD3-BMI1, COPA, PPP1R8, CELF4, C5orf15, FAM227B, CIAPIN1, PPP2CB, TAF6, GIT1, DISP2, ALDH6A1, PPID,
TTPAL, PEX11B, AKAP8L, CDC42SE2, HRAS, PSMD7, BAG2, LZTR1, BICRA, OR2Z1, BET1L, MIR3684, DPP9, NUFIP2, RBM26-AS1, METAP1, SYT4, YKT6, DDX27, TMED10, PREP, NDUFAF4, KPNA4, PMS2P4, PSME2,
MIR3661, VIP, MTPAP, H2BC12, DYNC1LI1, GEMIN6, NSMCE4A, WDR33, KTN1-AS1, ZC2HC1C, SSR1, NEFM, USP31, ACAA1, HDAC1, WDR45B, TSTD2, SRP54, HS2ST1, SCAND1, H6PD, MDC1, SYT14, RNU12, RRAGA,
GCN1, ATE1, CRMP1, AP4S1, PSPC1, SLC16A13, MGC72080, PSMC4, LOC728752, GPATCH8, GTF2A2, ZNF747, TBX3, RAI1, TOP2A, MIR19A, GIPC1, UBL5, CTNNA1, LIN52, COA3, ROMO1, TARDBP, H1-10-AS1, FAM168A,
ACVR1C, NTPCR, MARK3, RABGEF1, ZMYND11, RPS19, HNRNPH1, PPM1G, YBX1, NOTCH2NLA, ERMARD, RALGAPA1, LBR, ETFDH, CLCN7, RILP, ITFG2, TBC1D23, FAM89A, KIF27, RPL13AP5, POLR3E, C3orf38, TMTC3, LRRC27,
SAE1, NEK8, INHBB, IAH1, ARL6IP6, SEC61A1, EGLN3, ANAPC16, C6orf52, NDUFV3, CENPP, MKI67, NDUFAF7, IFNAR1, MED22, SECTM1, RCN2, ACAT1, TPM2, TAF5L, NOD1, RFWD3, CIAO1, FAM217B, EED,
UBIAD1, CTSB, CRK, SLC17A7, RTN4RL2, ZNF75A, TKT, FGFBP3, PLXDC1, CELSR3, RP1L1, EMC3, CLINT1, PCNA, PFN2, ZBTB3, PIERCE1, ACER3, MAPK6, CLCN3, NICN1, NTHL1, LLGL2, B3GAT3, PRDM4,
TMEM167B, TIGD6, NARS1, ZSCAN26, DRC8, COASY, TMEM179B, HTR1A, RAD9B, COG5, RBM26, MKS1, BBC3, RPL30, MAGI3, SUOX, CBX6, PDIA5, LOC100506804, TBC1D14, HAGHL, GRIA2, WWOX, FMNL2, SPDL1,
TMEM167A, RNF121, ZKSCAN2, KLHDC1, BPIFA4P, DEPDC1B, RIBC2, HOMER1, MED23, KLHDC4, USP39, GBX2, BUD23, PIP4P1, PNMA2, H3C12, TPGS1, RFC4, LOC153684, NUDT21, SPRYD7, RASGRP2, PDCD2L, NFU1, SMG7,
FN3KRP, POLA2, PAQR4, MIR20A, RAD54B, HES3, LIMD2, TMEM39B, COX5B, FBXL19, CCDC150, TAF7, MIR24-1, RAD1, RNF31, PSMC3, GEMIN7, NUDCD1, ABHD14A, SDR39U1, EIF2AK1, METTL8, CAMK2N2, ZNF570, TRAF6,
RAVER1, MMAB, SLX4IP, MIR4785, SDHA, THAP1, CDC7, CHRNB2, NSD3, TMEM238, SARM1, SRRM3, MAF1, CD59, SMIM15, SMUG1, TMEM181, ITPR3, PROSER3, NME3, KDM5C, RAD51AP1, RELL2, IARS2, NELFA,
QTRT2, BAIAP2L1, MUS81, RELA, MTNAP1, FKBP15, YOD1, CDC16, E2F3, AKR1B15, MFSD12, NAGPA, TMEM179, DHCR24, H2AC4, PTDSS1, NOC3L, RNF151, ARL8B, ABHD18, PPP1R37, GBF1, ATP5MK, MPDU1, ENDOV,
SPATA20, TUBB6, PIF1, VEZF1, KRT86, LAMB2, SNORA6, AIMP2, FKBP3, SPSB2, MIR659, SLC27A4, NAA16, XRRA1, GATB, POLR2I, GON7, NOL8, ASH1L, ADSL, SLFN5, CAP1, ATP2A2, HSPBP1, IL1RAP,
LINC00485, ARL2-SNX15, FAM120A, INSL4, FADS2, LAPTM4A, TMEM223, WASHC4, PLP2, PRG3, PYGB, ATP6V1G2, INTS4, TAF2, COPS7A, ANKFY1, RBM39, CEP295, SRP9, TNFRSF10A, MTERF3, FGFR1, NUDT5, GADD45GIP1, TRIM5,
C16orf95, UBR7, STIM1, ALDH7A1, RIDA, ABCA2, CCDC174, PSPH, PSMG4, SBDSP1, PPP6R2, DRG2, SEC23A, ARSD, GNAO1, RIBC1, TTLL5, PYM1, OBI1, TNNC1, CORO7, ZDHHC16, PRCP, MIR4674, HCG11,
NOL11, TTC13, NDUFA7, CWC15, APEX1, STX10, ECHDC1, FGF11, PON3, THBS3, PDE7A, SLC9A1, ANAPC15, EXOC3-AS1, ECHS1, MRPS9, TOMM40L, SMIM26, EHD1, MZT2A, H4C1, CYB561D2, AP2B1, SIRT2, FAM32A,
SWT1, CCNF, TOP6BL, IFT20, TNFRSF6B, CLTC, GABPB1, PHF19, MYLK-AS1, CCDC87, SNAP47, IQGAP1, VASP, AZI2, APC, DPP8, NSG2, RBM15, TM9SF2, GDF15, CWF19L1, DCAF6, GRIPAP1, LOC729911, AKR1A1,
MARCHF3, MIR663B, GSS, SERTAD1, MIR7-3, ATAD1, CUL4A, FUS, BEST4, ZNF16, ANKRD13C-DT, PFKP, TRADD, PACC1, STXBP3, STEAP2, PTPRR, CWC25, ADAM10, TSACC, MZT2B, GRIN2B, PRKCI, WDR5B, LZIC,
HACD3, PIMREG, MPV17, ERRFI1, RBM12B, CELF3, CCDC148, ARC, TMEM250, RWDD1, DBIL5P, SS18L1, TES, ARL6IP4, NDUFC2-KCTD14, PEX1, MIR3143, YIPF3, CNTN2, THRAP3, TJAP1, NSD2, PNRC1, NOP16, OLMALINC,
DLAT, GBE1, CNOT4, JMJD8, MAP3K7, LINC02875, ABCA17P, PSME4, CST3, CRTC3, MICALL2, MTMR4, TBC1D19, IER2, MCOLN1, SKAP2, CATSPERG, UNC13D, CREB3L4, KIF24, CCDC134, NDUFC2, LONP2, H3-3A, C2orf68
